# glycine N-acyltransferase activity

Organism: Danio rerio
Source: Gene Ontology annotations
Aspect: molecular function
Evidence codes: IEA electronic annotation

Catalysis of the reaction: acyl-CoA + glycine = CoA + N-acylglycine.

Genes annotated directly (2):
- si:ch73-106k19.2 (si:ch73-106k19.2): enables, IEA
- si:dkey-76k16.6 (si:dkey-76k16.6): enables, IEA

Identifier: GO:0047961
Parent terms: is a amino acid acyltransferase activity
